Organism: Xenopus tropicalis
Source: Gene Ontology annotations
Aspect: molecular function
Evidence codes: IBA biological aspect of ancestor; IEA electronic annotation

Genes annotated directly (1):
- sgpp1: enables, IEA; IBA

Genes annotated directly: enables, IBA (4):
sgpp2, plpp7, plpp6, plpp3

GO term: sphingosine-1-phosphate phosphatase activity
Catalysis of the reaction: sphingosine 1-phosphate + H2O = sphingosine + phosphate.
Identifier: GO:0042392
Synonyms: sphingosine-1-phosphate phosphohydrolase activity; SPP phosphatase activity; SPPase activity
Parent terms: is a lipid phosphatase activity
